mesenchymal cell proliferation
Mus musculus, Gene Ontology annotations

The multiplication or reproduction of cells, resulting in the expansion of a mesenchymal cell population. A mesenchymal cell is a cell that normally gives rise to other cells that are organized as three-dimensional masses, rather than sheets.

Identifier: GO:0010463
Parent terms: is a cell population proliferation
Child terms with annotated genes: mesenchymal cell proliferation involved in lung development (4); kidney mesenchymal cell proliferation (3); condensed mesenchymal cell proliferation (4); mesenchymal cell proliferation involved in ureteric bud development (2); metanephric cap mesenchymal cell proliferation involved in metanephros development (1)
Aspect: biological process
Evidence codes: IEA electronic annotation; IMP mutant phenotype; ISO sequence orthology

Genes annotated directly (5):
- Shh (sonic hedgehog signaling molecule): acts upstream of or within, IMP PMID:9731532
- Fgf7 (fibroblast growth factor 7): involved in, IEA; ISO
- Msx1 (msh homeobox 1): involved in, IMP PMID:11023873
- Hand2 (heart and neural crest derivatives expressed 2): acts upstream of or within, IMP (occurs in primary palate mesenchyme) PMID:19341725
- Fgf4 (fibroblast growth factor 4): involved in, IEA; ISO

Further genes annotated to more specific terms (12):
- Bmp2 (bone morphogenetic protein 2)
- Bmp7 (bone morphogenetic protein 7)
- Ctnnb1 (catenin beta 1)
- Dchs1 (dachsous cadherin related 1)
- Dchs2 (dachsous cadherin related 2)
- Fat4 (FAT atypical cadherin 4)
- Fgfr2 (fibroblast growth factor receptor 2)
- Gpc3 (glypican 3)
- Osr1 (odd-skipped related transcription factor 1)
- Six2 (sine oculis-related homeobox 2)
- Stat1 (signal transducer and activator of transcription 1)
- Tbx2 (T-box 2)
